microRNA set: UGGGUAG
Species: Homo sapiens
Database: miEAA, miRBase Seed family mature

microRNAs (1):
- hsa-miR-1229-5p
